congenital myopathy 20
Danio rerio, Alliance of Genome Resources disease annotations

A congenital myopathy that has material basis in homozygous or compound heterozygous mutation in the RYR3 gene on chromosome 15q13 and that shows wide phenotypic variability. Some patients present in early childhood with proximal muscle weakness affecting the lower and upper limbs resulting in difficulties running and climbing, whereas others present soon after birth with congenital limb or distal contractures.

Identifier: DOID:0081352
Synonyms: CMYO20; CMYP20
Parent terms: is a autosomal recessive disease; is a congenital myopathy
Evidence codes: IEA electronic annotation

Associated genes (1):
- ryr3 (ryanodine receptor 3): implicated via orthology, IEA based on RYR3 (Hsa)
